Organism: Mus musculus
Source: Mouse Genome Informatics, Mammalian Phenotype annotations of single-gene genotypes

Genes whose perturbation gives this phenotype (95):
- Inpp4a (inositol polyphosphate-4-phosphatase, type I): Inpp4a<wbl>/Inpp4a<wbl> PMID:11683991
- Svbp: Svbp<em1Mjom>/Svbp<em1Mjom> PMID:35482892
- Pole4 (polymerase (DNA-directed), epsilon 4 (p12 subunit)): Pole4<tm1(KOMP)Vlcg>/Pole4<tm1(KOMP)Vlcg> PMID:29754823
- Lmx1a (LIM homeobox transcription factor 1 alpha): Lmx1a<dr-8J>/Lmx1a<dr-8J> PMID:17019651; Lmx1a<dr-7J>/Lmx1a<dr-7J> PMID:17019651; Lmx1a<dr-kjmi>/Lmx1a<dr-kjmi> PMID:17019651; 1 more
- Arfgef1 (ARF guanine nucleotide exchange factor 1): Arfgef1<Gt(CSH465)Byg>/Arfgef1<Gt(CSH465)Byg> PMID:28414797
- Tubg1 (tubulin, gamma 1): Tubg1<tm2.1Ics>/Tubg1<+> PMID:31086189
- Khdrbs2 (KH domain containing, RNA binding, signal transduction associated 2): Khdrbs2<tm1.1Schei>/Khdrbs2<tm1.1Schei> PMID:24469635
- Pnkp (polynucleotide kinase 3'- phosphatase): Pnkp<tm1Pmc>/Pnkp<tm1Pmc> PMID:26290337
- Ube3a (ubiquitin protein ligase E3A): Ube3a<tm1Alb>/Ube3a<+> PMID:9808466
- Atp2b2 (ATPase, Ca++ transporting, plasma membrane 2): Atp2b2<jog>/Atp2b2<jog> PMID:16880690
- nd (nodding): nd/nd
- tip (tippy): tip/tip PMID:25626522
- Scn8a (sodium channel, voltage-gated, type VIII, alpha): Scn8a<Clth>/Scn8a<Clth> PMID:19737145
- Foxp2 (forkhead box P2): Foxp2<tm1Momo>/Foxp2<tm1Momo> PMID:18287060; Foxp2<N549K>/Foxp2<N549K> PMID:18328704; Foxp2<R552H>/Foxp2<R552H> PMID:18328704; 1 more
- Tubb2b (tubulin, beta 2B class IIB): Tubb2b<brdp>/Tubb2b<brdp> PMID:23727838
- stu (stumbler): stu/stu; stu/stu PMID:7225892
- hpc (hyperspiny Purkinje cell): hpc/hpc PMID:12106375
- Gnpat (glyceronephosphate O-acyltransferase): Gnpat<tm1Just>/Gnpat<tm1Just> PMID:19270340
- Cers1 (ceramide synthase 1): Cers1<to>/Cers1<to> PMID:15248193
- Ptf1a (pancreas specific transcription factor, 1a): Ptf1a<tm2Macd>/Ptf1a<tm2Macd> PMID:18198335
- Bex3 (brain expressed X-linked 3): Bex3<em1Jjcar>/Bex3<em1Jjcar> PMID:33100228; Bex3<em2Jjcar>/Bex3<em2Jjcar> PMID:33100228
- baln3: baln3/baln3
- Rpl27a (ribosomal protein L27A): Rpl27a<Sfa>/Rpl27a<+> PMID:21674502
- Usp14 (ubiquitin specific peptidase 14): Usp14<ax-J>/Usp14<ax-J> PMID:5855800
- Tmem67 (transmembrane protein 67): Tmem67<tm1Dgen>/Tmem67<tm1Dgen> PMID:23283079
- Myh10 (myosin, heavy polypeptide 10, non-muscle): Myh10<tm3Rsad>/Myh10<tm3Rsad> PMID:15034141
- Astn1 (astrotactin 1): Astn1<tm1Hatn>/Astn1<tm1Hatn> PMID:11861479
- Matcap1 (microtubule associated tyrosine carboxypeptidase 1): Matcap1<em1Nki>/Matcap1<em1Nki> PMID:35482892
- Lmx1b (LIM homeobox transcription factor 1 beta): Lmx1b<tm1Rjo>/Lmx1b<tm1Rjo> PMID:17166916
- Cntn1 (contactin 1): Cntn1<tm1Brns>/Cntn1<tm1Brns> PMID:10595523
- Ebf2 (early B cell factor 2): Ebf2<tm1.1Ggc>/Ebf2<tm1.1Ggc> PMID:16774995
- Nrcam (neuronal cell adhesion molecule): Nrcam<tm1Gmt>/Nrcam<tm1Gmt> PMID:11564762
- Cacna2d2 (calcium channel, voltage-dependent, alpha 2/delta subunit 2): Cacna2d2<du>/Cacna2d2<du> PMID:4177347
- Plcb4 (phospholipase C, beta 4): Plcb4<tm1Hssh>/Plcb4<tm1Hssh> PMID:9305844
- Hgs (HGF-regulated tyrosine kinase substrate): Hgs<tn>/Hgs<tn> PMID:6024256
- Kcnj6 (potassium inwardly-rectifying channel, subfamily J, member 6): Kcnj6<wv>/Kcnj6<wv>; Kcnj6<wv>/Kcnj6<wv> PMID:6127146; Kcnj6<wv>/Kcnj6<wv> PMID:6123371; 1 more
- En2 (engrailed 2): En2<tm1Alj>/En2<tm1Alj> PMID:1672471; En2<tm2Alj>/En2<tm2Alj> PMID:7909289; En2<tm2Alj>/En2<tm2Alj> PMID:17537797
- Hydin (HYDIN, axonemal central pair apparatus protein): Hydin<hy3>/Hydin<hy3> PMID:18250199
- Dab1 (disabled 1): Dab1<tm2Cpr>/Dab1<tm2Cpr> PMID:10959835; Dab1<tm1Bwh>/Dab1<tm1Bwh> PMID:18029196; Dab1<tm1Bwh>/Dab1<+> PMID:18029196; 3 more
- Inpp5a (inositol polyphosphate-5-phosphatase A): Inpp5a<Gt(OST50073)Lex>/Inpp5a<Gt(OST50073)Lex> PMID:26051944
- Cep55 (centrosomal protein 55): Cep55<em1.1Hyli>/Cep55<em1.1Hyli> PMID:33475699
- Gli2 (GLI-Kruppel family member GLI2): Gli2<tm1Alj>/Gli2<tm1Alj> PMID:15496441; Gli2<tm6.1Alj>/Gli2<tm6.1Alj> PMID:16571625; Gli2<tm1Alj>/Gli2<tm6.1Alj> PMID:16571625
- Vldlr (very low density lipoprotein receptor): Vldlr<tm1Her>/Vldlr<tm1Her> PMID:10380922
- Reln (reelin): Reln<rl>/Reln<rl> PMID:7127145; Reln<rl-5J>/Reln<rl-5J>; Reln<rl-6J>/Reln<rl-6J>; 6 more
- Chmp1a (charged multivesicular body protein 1A): Chmp1a<Gt(XC472)Byg>/Chmp1a<Gt(XC472)Byg> PMID:30044992
- Agtpbp1 (ATP/GTP binding protein 1): Agtpbp1<pcd-5J>/Agtpbp1<pcd-5J> PMID:16465590
- Dock3 (dedicator of cyto-kinesis 3): Dock3<tm1Dasc>/Dock3<tm1Dasc> PMID:19129390
- Thrb (thyroid hormone receptor beta): Thrb<tm2Few>/Thrb<tm2Few> PMID:11274423; Thrb<tm2Few>/Thrb<+> PMID:11274423
- Chd7 (chromodomain helicase DNA binding protein 7): Chd7<Gt(XK403)Byg>/Chd7<+> PMID:29168327
- Sox11 (SRY (sex determining region Y)-box 11): Sox11<tm1.2Llei>/Sox11<tm1.2Llei> PMID:23483698
- Neurod4 (neurogenic differentiation 4): Neurod4<tm1Kag>/Neurod4<tm1Kag> PMID:11032813
- Ank3 (ankyrin 3, epithelial): Ank3<tm1Bnt>/Ank3<tm1Bnt> PMID:9832557
- Ccnd2 (cyclin D2): Ccnd2<tm1Wbg>/Ccnd2<tm1Wbg> PMID:10101126
- Met (met proto-oncogene, receptor tyrosine kinase): Met<tm2Cpo>/Met<tm4.1Cpo> PMID:12397180
- Grid2 (glutamate receptor, ionotropic, delta 2): Grid2<ho-Nancy>/Grid2<ho-Nancy> PMID:2400906; Grid2<ts3>/Grid2<ts3> PMID:25250835
- Tmem176b (transmembrane protein 176B): Tmem176b<tm1Tto>/Tmem176b<tm1Tto> PMID:16814752
- Ctnna2 (catenin alpha 2): Ctnna2<cdf>/Ctnna2<cdf> PMID:11413545
- Gas1 (growth arrest specific 1): Gas1<tm1Fan>/Gas1<tm1Fan> PMID:11456442
- Matr3 (matrin 3): Matr3<em1Tcp>/Matr3<em1Tcp> PMID:33082323
- Pomgnt1 (protein O-linked mannose beta 1,2-N-acetylglucosaminyltransferase): Pomgnt1<Gt(OST179231)Lex>/Pomgnt1<Gt(OST179231)Lex> PMID:16458488
- Slc9a6 (solute carrier family 9 (sodium/hydrogen exchanger), member 6): Slc9a6<tm1Dgen>/Y PMID:29349289
- Cacna1a (calcium channel, voltage-dependent, P/Q type, alpha 1A subunit): Cacna1a<tg-rol>/Cacna1a<tg-rol> PMID:6167317; Cacna1a<tm1Hssh>/Cacna1a<tm1Hssh> PMID:10611370; Cacna1a<tg-rol>/Cacna1a<tg-rol> PMID:6123371
- Immt (inner membrane protein, mitochondrial): Immt<Gt(AW0256)Wtsi>/Immt<+> PMID:36974636
- mea (meander tail): mea/mea PMID:8292822
- Sun1 (Sad1 and UNC84 domain containing 1): Sun1<tm1.1Ktj>/Sun1<tm1.1Ktj> PMID:26035387
- Aifm1 (apoptosis-inducing factor, mitochondrion-associated 1): Aifm1<Hq>/Aifm1<Hq> PMID:12353028; Aifm1<Hq>/Y PMID:12353028
- Zfp423 (zinc finger protein 423): Zfp423<Gt(XH542)Byg>/Zfp423<tm1.2Ngc> PMID:16943432
- Acp2 (acid phosphatase 2, lysosomal): Acp2<nax>/Acp2<nax> PMID:15503243
- Cul3 (cullin 3): Cul3<em1Limi>/Cul3<+> PMID:33727673
- Tdp1 (tyrosyl-DNA phosphodiesterase 1): Tdp1<Gt(XD105)Byg>/Tdp1<Gt(XD105)Byg> PMID:17914460
- Eif4h (eukaryotic translation initiation factor 4H): Eif4h<Gt(Ex279)Byg>/Eif4h<Gt(Ex279)Byg> PMID:22234171
- Pex2 (peroxisomal biogenesis factor 2): Pex2<tm1Plf>/Pex2<tm1Plf> PMID:12746876
- Egfr (epidermal growth factor receptor): Egfr<tm1Mag>/Egfr<tm1Mag> PMID:7618084
- Cit (citron): Cit<tm1Fdc>/Cit<tm1Fdc> PMID:11086988
- Plaa (phospholipase A2, activating protein): Plaa<em1Pmi>/Plaa<em1Pmi> PMID:28413018; Plaa<em1Pmi>/Plaa<tm1(NCOM)Cmhd> PMID:28413018
- Fbxo41 (F-box protein 41): Fbxo41<tm1(KOMP)Vlcg>/Fbxo41<tm1(KOMP)Vlcg> PMID:26063905
- Psap (prosaposin): Psap<tm1Juma>/Psap<tm1Juma> PMID:15345707; Psap<tm3.1Ggb>/Psap<tm3.1Ggb> PMID:20015957
- Plxnb2 (plexin B2): Plxnb2<tm1Matl>/Plxnb2<tm1Matl> PMID:17409257
- Ctnnb1 (catenin beta 1): Ctnnb1<Bfc>/Ctnnb1<+> PMID:24614104
- Disc1 (disrupted in schizophrenia 1): Disc1<Rgsc1393>/Disc1<Rgsc1393> PMID:17481393; Disc1<Rgsc1393>/Disc1<+> PMID:17481393; Disc1<Rgsc1390>/Disc1<Rgsc1390> PMID:17481393; 1 more
- Atoh1 (atonal bHLH transcription factor 1): Atoh1<tm1Hzo>/Atoh1<tm1Hzo> PMID:9367153; Atoh1<tm2Hzo>/Atoh1<tm2Hzo> PMID:10662643; Atoh1<trhl>/Atoh1<trhl> PMID:24265785
- Neurod2 (neurogenic differentiation 2): Neurod2<tm1Tap>/Neurod2<tm1Tap> PMID:11356028
- Unc5c (unc-5 netrin receptor C): Unc5c<rcm>/Unc5c<rcm> PMID:9126743; Unc5c<rcmTg(Ucp)1.23Kz>/Unc5c<rcmTg(Ucp)1.23Kz> PMID:9126743; Unc5c<rcmTg(Tert)5Hwl>/Unc5c<rcmTg(Tert)5Hwl> PMID:14562603; 1 more
- Cbln1os (cerebellin 1 precursor protein opposite strand): Cbln1os<em1Xis>/Cbln1os<em1Xis> PMID:33762741
- Lrp8 (low density lipoprotein receptor-related protein 8, apolipoprotein e receptor): Lrp8<tm1Her>/Lrp8<tm1Her> PMID:10380922
- Ankfy1 (ankyrin repeat and FYVE domain containing 1): Ankfy1<Gt(RRE069)Byg>/Ankfy1<+> PMID:28588446
- Rnu2-8: Rnu2-8<nmf291>/Rnu2-8<nmf291> PMID:22265417; Rnu2-8<nmf291>/Rnu2-8<+> PMID:22265417
- Rora (RAR-related orphan receptor alpha): Rora<sg>/Rora<sg> PMID:13912552; Rora<tm1Mba>/Rora<tm1Mba> PMID:9520475; Rora<tm1Vgi>/Rora<tm1Vgi> PMID:9510031; 3 more
- Bicd2 (BICD cargo adaptor 2): Bicd2<tm1.1Hgrd>/Bicd2<tm1.1Hgrd> PMID:24614806
- Ss18l1 (SS18, nBAF chromatin remodeling complex subunit like 1): Ss18l1<tm1Ghsh>/Ss18l1<tm1Ghsh> PMID:14716005
- Skor2 (SKI family transcriptional corepressor 2): Skor2<Tn(sb-Tyr)1799B.CA7Ove>/Skor2<Tn(sb-Tyr)1799B.CA7Ove> PMID:21937600; Skor2<tm1Yono>/Skor2<tm1Yono> PMID:24491816
- Edaradd (EDAR associated via death domain): Edaradd<cr>/Edaradd<cr> PMID:896803
- Mthfr (methylenetetrahydrofolate reductase): Mthfr<tm1Rzn>/Mthfr<tm1Rzn> PMID:11181567
- Pfdn5 (prefoldin 5): Pfdn5<nmf5a>/Pfdn5<nmf5a> PMID:20956523
- Npc1 (NPC intracellular cholesterol transporter 1): Npc1<m1N>/Npc1<m1N> PMID:18160655

Further genes annotated to more specific terms (30):
- Shh (sonic hedgehog signaling molecule)
- Zic1
- Rpgrip1l (Rpgrip1-like)
- Opa1 (OPA1, mitochondrial dynamin like GTPase)
- Bmi1 (Bmi1 proto-oncogene, polycomb ring finger)
- Dnah5 (dynein, axonemal, heavy chain 5)
- Kif14 (kinesin family member 14)
- Gnptab (N-acetylglucosamine-1-phosphate transferase, alpha and beta subunits)
- Cstb (cystatin B)
- Slc25a46 (solute carrier family 25, member 46)
- Prkab1 (protein kinase, AMP-activated, beta 1 non-catalytic subunit)
- Morc2a (microrchidia 2A)
- Cntnap1 (contactin associated protein-like 1)
- Jam3 (junction adhesion molecule 3)
- Fzd4 (frizzled class receptor 4)
- Smpd1 (sphingomyelin phosphodiesterase 1, acid lysosomal)
- Polr3gl (polymerase (RNA) III (DNA directed) polypeptide G like)
- Wwox (WW domain-containing oxidoreductase)
- Trp53 (transformation related protein 53)
- Erbb3 (erb-b2 receptor tyrosine kinase 3)
- Clcc1 (chloride channel CLIC-like 1)
- Zic4
- L1cam (L1 cell adhesion molecule)
- Tubb4a (tubulin, beta 4A class IVA)
- Ahi1 (Abelson helper integration site 1)
- Clp1 (CLP1, cleavage and polyadenylation factor I subunit)
- Elp2 (elongator acetyltransferase complex subunit 2)
- Mast1 (microtubule associated serine/threonine kinase 1)
- Prnp (prion protein)
- Pura (purine rich element binding protein A)

Phenotype: small cerebellum
reduced size of cerebellum
Identifier: MP:0000852
Synonyms: decreased cerebellum size; reduced cerebellum size
Parent terms: is a abnormal cerebellum morphology
Child terms with annotated genes: cerebellum hypoplasia (23); cerebellum atrophy (17)
